Organism: Caenorhabditis elegans
Source: WormBase anatomy annotations

Genes expressed here (18):
- lin-39 (Homeobox protein lin-39): WBPaper00060123; WBPaper00062521 | enriched, WBPaper00061651; WBPaper00066550
- vab-7 (Homeobox protein vab-7): WBPaper00005153; WBPaper00060123 | enriched, WBPaper00061651; WBPaper00066550
- ida-1 (Receptor-type tyrosine-protein phosphatase-like ida-1): WBPaper00013484 | enriched, WBPaper00061651
- unc-17 (Vesicular acetylcholine transporter unc-17): WBPaper00049020
- unc-62 (Homeobox protein unc-62): WBPaper00060123 | enriched, WBPaper00061651; WBPaper00066550
- prkl-1 (LIM zinc-binding domain-containing protein): WBPaper00040178
- cho-1 (High-affinity choline transporter 1): WBPaper00049020 | enriched, WBPaper00066550
- unc-4 (Homeobox protein unc-4): WBPaper00060123 | enriched, WBPaper00061651
- vang-1 (Vang-like protein): WBPaper00040178
- dsh-1 (DiSHevelled related): WBPaper00040178
- lin-11 (Protein lin-11): WBPaper00029005; WBPaper00044409; WBPaper00060123 | enriched, WBPaper00061651; WBPaper00066550
- coq-8 (Atypical kinase coq-8, mitochondrial): WBPaper00027036
- pag-3 (Zinc finger protein GFI1 homolog pag-3): WBPaper00005229
- exc-7 (RRM domain-containing protein): WBPaper00058767 | enriched, WBPaper00061651; WBPaper00066550
- ptl-1 (Microtubule-associated protein): WBPaper00032203
- lin-41 (Protein lin-41): WBPaper00061922
- cdh-3 (Cadherin-3): WBPaper00002636
- mab-5 (Homeobox protein mab-5): WBPaper00060123; WBPaper00062521

Genes expressed here: WBPaper00060123 (17):
ceh-100 ceh-13 ceh-20 ceh-21 ceh-30 ceh-38 ceh-39 ceh-41 ceh-44 ceh-48 ceh-58 ceh-74 ceh-82 ceh-88 ceh-89 nsy-7 zag-1

Genes expressed here: enriched, WBPaper00061651; WBPaper00066550 (52):
T10B5.4, nssp-8, flp-9, shk-1, C14A11.5, nssp-24, ilys-4, pugs-6, C49G7.10, sax-7, his-35, F44E2.10, snf-1, clhm-1, tlp-1, sptf-1, pod-1, lgc-58, F40F8.5, skr-1, unc-76, unc-69, unc-115, flp-2, ben-1,
M176.5, slo-2, K09F6.13, nlp-63, egl-18, ret-1, nlp-6, tent-5, ubh-1, F52A8.1, flp-6, fmi-1, rilp-1, W02C12.2, C06E7.2, flp-28, rgs-2, tba-1, T02E9.5, chdp-1, F43C9.2, F13E9.11, flp-3, tpan-1, tbb-2,
C01H6.3, nlp-13

Genes expressed here: enriched, WBPaper00061651 (43):
C34F6.10 C50F4.6 cah-1 cka-2 cope-1 ctc-2 egl-30 F07H5.3 F44E5.4 F44E5.5 F44F4.15 F53C3.4 F55C10.5 gopc-1 gpc-2 hil-3 his-41 his-62 hrpa-1 irg-2 linc-7 M163.9 mtpn-1 npr-27 nrsn-1
nssp-19 nurf-1 pcbd-1 pgal-1 R06C1.4 rplp-1 sbt-1 sec-62 T05D4.2 T13H5.1 tts-2 twf-2 ugt-50 vha-2 Y41D4A.4 Y57G11C.22 Y97E10C.1 ZC21.10

Genes expressed here: enriched, WBPaper00066550 (267):
abts-1, acr-12, acs-1, act-2, act-4, acy-1, acy-2, add-1, alh-1, alh-12, ant-1.1, apt-9, aqp-2, arrd-15, arrd-22, arrd-6, atat-2, B0457.6, B0507.8, baz-2, C01G5.25, C02B10.3, C08D8.7, C08G5.7, C10A4.3,
C11H1.7, C14B4.2, C15H9.9, C17H12.10, C25B8.8, C39F7.1, C41A3.2, C44B11.6, C46F2.1, C50C3.5, C50E3.6, C54D10.5, C54H2.4, cab-1, cah-4, cal-2, cam-1, cap-2, cebp-1, ced-1, cle-1, clp-4, cmk-1, cnnm-3, cpg-9,
crt-1, cyn-5, dct-1, del-8, DH11.2, dhs-17, dpsm-1, dyn-1, egl-15, egl-21, egl-4, egl-46, egl-9, elt-6, enol-1, enu-3.1, erp-44.1, F02A9.1, F02E11.7, F07A11.5, F07H5.4, F09G8.5, F10E7.9, F11D5.1, F13E6.1,
F19C7.8, F21F3.6, F22B5.4, F22F1.3, F22F7.7, F25E5.16, F26F12.8, F28E10.1, F32B5.7, F32D8.15, F36G3.2, F37B12.1, F37C4.5, F38B6.6, F45E1.1, F46C5.2, F46H5.3, F47B8.3, F47D12.3, F47F2.1, F54E4.3, F57B7.2, fkb-1, flp-16, frpr-21,
ftt-2, gab-1, gbb-2, gdi-1, gei-8, glb-19, glb-29, glc-4, glr-4, gnrr-1, gpa-6, gpb-1, gpd-2, gpd-3, gpr-158, gst-5, gyg-1, H03A11.2, H14E04.3, his-72, hlh-3, hrg-13, hsp-25, ilcr-1, ile-1,
ina-1, K02F2.5, K02G10.5, K03A1.4, K05B2.2, K07C11.7, K07D4.4, K09F6.10, K10G9.2, kcnl-2, klp-3, kpc-1, lat-1, lbp-9, ldh-1, lev-11, lfi-1, lgc-37, lgc-46, lgc-57, lgg-1, lin-33, lis-1, lron-10, lron-3,
M01H9.3, M7.8, madd-4, mapk-15, mcp-1, mct-4, mdl-1, mec-12, mec-9, mfsd-6, mkk-4, mod-1, nac-3, nanp-1, ncam-1, nep-2, nhr-1, nlp-62, nlp-9, nlp-99, npr-23, npr-35, npr-6, nrx-1, nssp-1,
nssp-60, nssp-70, nssp-72, oaz-1, pac-1, paf-2, par-1, pck-1, pde-4, pdi-2, pdl-1, pghm-1, pha-1, pygl-1, R10E11.5, R160.2, R74.8, rab-10, rab-3, ras-1, rfip-1, ric-4, rig-6, sad-1, saeg-1,
sgt-1, shw-1, sng-1, snt-4, snx-27, soc-2, sol-2, spch-2, sro-1, ssr-2, syd-1, T01G1.2, T04A8.18, T04C9.1, T19H5.4, T21C9.11, T28B8.4, T28D6.5, taf-3, tba-2, tes-1, tiam-1, tmyb-1, tns-1, toca-1,
tpi-1, tram-1, trap-4, tsp-7, tsp-9, tspo-1, ttbk-7, twk-46, unc-1, unc-104, unc-11, unc-14, unc-18, unc-53, unc-54, vha-19, W03G11.4, W05H12.1, xbp-1, xbx-6, Y39E4B.6, Y41D4B.24, Y43F8B.1, Y43F8C.11, Y51H4A.1,
Y53F4B.45, Y64G10A.7, Y9C12A.1, ZC247.1, ZC443.3, ZC449.4, zip-11, ZK1067.4, ZK1073.2, ZK1320.13, ZK154.6, ZK287.1, ZK470.2, ZK524.4, ZK632.9, ZK813.4, zyx-1

Structure: VC3
Hermaphrodite specific ventral cord motor neuron innervates vulval muscles and ventral body muscles
Identifier: WBbt:0004618
Parent terms: is a VC neuron
